# STK26 (serine/threonine kinase 26)

Organism: Homo sapiens
Source: KEA3, BioGRID 2021 library
Content: binding partners from BioGRID

Interacting proteins (83):
GRB14 PTPA SNRNP27 PPP2CB KIF23 EPHB2 TRAF3IP3 CDC37 STK25 STRN RGS2 SRPK1 CDK9 STK26 KIF14 LMBR1L EGFR IKZF3 STK24 BMP7 MOB4 NEDD4 PLPBP ISOC1 UBXN1
CAPN2 RAF1 CEP76 PLEKHA4 TBCB PPP2R1A CAPNS1 DUSP19 STRN4 YWHAE PTMA MCTS1 PDCD10 PGCKA1 ELAVL1 ESR2 ASNS PPP2CA MAPK9 PROSER2 TAOK1 CEP152 MAGIX DLD OGFOD1
CTTNBP2NL TRIM28 SLC25A41 FAM174A ATIC RIPK4 CTTNBP2 PLK1 STRN3 SIKE1 TRIM27 MOS TRAF6 IKBKB FGFR1OP2 APP RPL12 SCPEP1 MYO1E TUBB3 STRIP1 TWF2 GOLGA2 PDIA4 STRIP2
DYNLL1 TTC4 DCTN1 CCM2 SLMAP TEPSIN NDUFAF1 VBP1
